Organism: Caenorhabditis elegans
Source: WormEnrichr library Pfam Domains 2019
Set type: genes whose proteins contain a domain or belong to a family

Genes (78):
- nhr-97 (Nuclear hormone receptor family member nhr-97)
- nhr-174 (Nuclear hormone receptor family member nhr-174)
- nhr-25 (Nuclear hormone receptor family member nhr-25)
- nhr-42 (Nuclear hormone receptor family member nhr-42)
- nhr-91 (Nuclear hormone receptor family member nhr-91)
- nhr-28 (Nuclear hormone receptor family member nhr-28)
- nhr-127 (Nuclear hormone receptor family member nhr-127)
- nhr-213 (Nuclear Hormone Receptor family;Nuclear hormone receptor family member nhr-213)
- nhr-197 (Nuclear hormone receptor family member nhr-197)
- nhr-130 (Nuclear hormone receptor family member nhr-130)
- nhr-52 (Nuclear hormone receptor family member nhr-52)
- nhr-199 (Nuclear hormone receptor family member nhr-199)
- nhr-115 (NR LBD domain-containing protein;Nuclear hormone receptor family member nhr-115)
- nhr-125 (Nuclear hormone receptor family member nhr-125)
- nhr-61 (Nuclear hormone receptor family member nhr-61;Nuclear receptor)
- nhr-44 (Nuclear hormone receptor family member nhr-44)
- nhr-35 (Nuclear hormone receptor family member nhr-35)
- nhr-153 (Nuclear hormone receptor family member nhr-153)
- nhr-23 (Nuclear hormone receptor family member nhr-23)
- nhr-69 (Nuclear hormone receptor family member nhr-69)
- nhr-106 (Nuclear hormone receptor family member nhr-106)
- nhr-13 (Nuclear hormone receptor family member nhr-13)
- nhr-86 (Nuclear hormone receptor family member nhr-86)
- nhr-12 (Nuclear hormone receptor family member nhr-12;Nuclear receptor)
- nhr-103 (Nuclear hormone receptor family member nhr-103)
- nhr-6 (Nuclear hormone receptor family member nhr-6)
- nhr-16 (Nuclear hormone receptor family member nhr-16)
- nhr-5 (Nuclear hormone receptor family member nhr-5)
- nhr-40 (Nuclear hormone receptor family member nhr-40)
- nhr-20 (Nuclear hormone receptor family member nhr-20)
- nhr-121 (Nuclear hormone receptor family member nhr-121)
- nhr-9 (Nuclear hormone receptor family member nhr-9)
- nhr-133 (Nuclear hormone receptor family member nhr-133)
- nhr-34 (Nuclear hormone receptor family member nhr-34)
- nhr-51 (Nuclear hormone receptor family member nhr-51)
- nhr-31 (Nuclear hormone receptor family member nhr-31)
- nhr-54 (Nuclear hormone receptor family member nhr-54)
- nhr-90 (Nuclear hormone receptor family member nhr-90)
- nhr-100 (Nuclear hormone receptor family member nhr-100)
- hizr-1 (High zinc activated nuclear receptor protein)
- nhr-41 (Nuclear Hormone Receptor family;Nuclear hormone receptor E75;Nuclear receptor)
- nhr-98 (NR LBD domain-containing protein;Nuclear Hormone Receptor family)
- nhr-59 (NR LBD domain-containing protein;Nuclear hormone receptor family member nhr-59)
- nhr-167 (Nuclear hormone receptor family member nhr-167)
- nhr-1 (Nuclear hormone receptor family member nhr-1;Nuclear receptor domain-containing protein)
- nhr-64 (Nuclear hormone receptor family member nhr-64)
- nhr-49 (NR LBD domain-containing protein;Nuclear hormone receptor family member nhr-49)
- nhr-134 (Nuclear hormone receptor family member nhr-134)
- nhr-124 (Nuclear Hormone Receptor family;Nuclear hormone receptor family member nhr-124)
- nhr-4 (Nuclear hormone receptor family member nhr-4)
- nhr-47 (Nuclear hormone receptor family member nhr-47)
- nhr-8 (Nuclear hormone receptor family member nhr-8)
- nhr-169 (Nuclear hormone receptor family member nhr-169)
- nhr-19 (Nuclear hormone receptor family member nhr-19)
- nhr-77 (Nuclear hormone receptor family member nhr-77)
- nhr-57 (Nuclear hormone receptor family member nhr-57)
- nhr-10 (Nuclear hormone receptor family member nhr-10)
- nhr-14 (Nuclear hormone receptor family member nhr-14)
- nhr-62 (NR LBD domain-containing protein;Nuclear hormone receptor family member nhr-62)
- nhr-18 (Nuclear hormone receptor family member nhr-18)
- nhr-154 (Nuclear hormone receptor family member nhr-154)
- nhr-3 (Nuclear hormone receptor family member nhr-3)
- nhr-268 (Nuclear hormone receptor family member nhr-268)
- nhr-136 (Nuclear hormone receptor family member nhr-136;Nuclear receptor domain-containing protein)
- nhr-75 (pseudo)
- unc-55 (Nuclear hormone receptor unc-55)
- nhr-108 (Nuclear hormone receptor family member nhr-108)
- nhr-11 (NR LBD domain-containing protein;Nuclear hormone receptor family member nhr-11)
- nhr-60 (Nuclear hormone receptor family member nhr-60)
- nhr-218 (Nuclear hormone receptor family member nhr-218)
- nhr-55 (Nuclear hormone receptor family member nhr-55)
- nhr-71 (Nuclear hormone receptor family member nhr-71)
- nhr-96 (Nuclear hormone receptor family member nhr-96)
- nhr-150 (Nuclear hormone receptor family member nhr-150)
- nhr-22 (Nuclear hormone receptor family member nhr-22)
- nhr-53 (Nuclear hormone receptor family member nhr-53)
- nhr-79 (Nuclear hormone receptor family member nhr-79;Nuclear receptor domain-containing protein)
- nhr-65 (Nuclear hormone receptor family member nhr-65)

Gene list: Hormone recep
